Infantile nephronophthisis
Homo sapiens, Orphanet rare diseases and associated genes

A rare clinical variant of hereditary nephronophthisis characterized by reduced renal concentrating ability, chronic tubulointerstitial nephritis, cystic renal disease, and progression to end-stage renal disease (ESRD) before 3 years of age.

Identifier: ORPHA:93591
Parent terms: is a Nephronophthisis

Associated genes (7):
- ANKS6 (ankyrin repeat and sterile alpha motif domain containing 6): disease-causing germline mutation(s), PMID:23793029
- CEP83 (centrosomal protein 83): disease-causing germline mutation(s), PMID:24882706
- INVS (inversin): disease-causing germline mutation(s)
- NEK8 (NIMA related kinase 8): disease-causing germline mutation(s), PMID:18199800
- NPHP3 (nephrocystin 3): disease-causing germline mutation(s) (loss of function), PMID:26184788 PMID:18371931
- TTC21B (tetratricopeptide repeat domain 21B): disease-causing germline mutation(s), PMID:21258341
- ZNF423 (zinc finger protein 423): disease-causing germline mutation(s), PMID:22863007
